Aplasia/Hypoplasia of the cerebellum
Homo sapiens, Human Phenotype Ontology gene annotations

Identifier: HP:0007360
Synonyms: Absent/small cerebellum; Absent/underdeveloped cerebellum; Atrophy/Degeneration affecting the cerebellum; Atrophy/Hypoplasia of the cerebellum; Cerebellar hypoplasia/atrophy
Parent terms: is a Abnormal cerebellum morphology; is a Aplasia/Hypoplasia involving the central nervous system
Child terms with annotated genes: Cerebellar hypoplasia (490); Aplasia/Hypoplasia of the cerebellar vermis (345); Cerebellar agenesis (3)
Further genes annotated only to more specific terms: 470

Genes with this phenotype in their diseases (87):
- AGTPBP1 (ATP/GTP binding carboxypeptidase 1): Pontocerebellar hypoplasia type 1 (ORPHA:2254, very frequent)
- AP1S2 (adaptor related protein complex 1 subunit sigma 2): X-linked intellectual disability-Dandy-Walker malformation-basal ganglia disease-seizures syndrome (ORPHA:1568, very frequent)
- ARNT2 (aryl hydrocarbon receptor nuclear translocator 2): Septo-optic dysplasia spectrum (ORPHA:3157, occasional)
- B3GALNT2 (beta-1,3-N-acetylgalactosaminyltransferase 2): Muscle-eye-brain disease (ORPHA:588, occasional)
- BRD4 (bromodomain containing 4): Cornelia de Lange syndrome (ORPHA:199, occasional)
- BUB1 (BUB1 mitotic checkpoint serine/threonine kinase): Mosaic variegated aneuploidy syndrome (ORPHA:1052, occasional)
- BUB1B (BUB1 mitotic checkpoint serine/threonine kinase B): Mosaic variegated aneuploidy syndrome (ORPHA:1052, occasional)
- BUB3 (BUB3 mitotic checkpoint protein): Mosaic variegated aneuploidy syndrome (ORPHA:1052, occasional)
- CC2D2A (coiled-coil and C2 domain containing 2A): Joubert syndrome with hepatic defect (ORPHA:1454, very frequent)
- CCDC22 (CCC complex scaffolding subunit CCDC22): 3C syndrome (ORPHA:7, frequent)
- CEP57 (centrosomal protein 57): Mosaic variegated aneuploidy syndrome (ORPHA:1052, occasional)
- CEP85L (centrosomal protein 85L): Posterior-predominant lissencephaly-broad flat pons and medulla-midline crossing defects syndrome (ORPHA:572013, very frequent)
- CHD7 (chromodomain helicase DNA binding protein 7): CHARGE syndrome (ORPHA:138, occasional)
- CILK1 (ciliogenesis associated kinase 1): endocrine-cerebro-osteodysplasia syndrome (OMIM:612651, 1/6)
- CPLX1 (complexin 1): Wolf-Hirschhorn syndrome (ORPHA:280, occasional)
- CRPPA (CDP-L-ribitol pyrophosphorylase A): Muscle-eye-brain disease (ORPHA:588, occasional)
- CTBP1 (C-terminal binding protein 1): Wolf-Hirschhorn syndrome (ORPHA:280, occasional)
- DDX3X (DEAD-box helicase 3 X-linked): Toriello-Carey syndrome (ORPHA:3338, occasional)
- DHCR7 (7-dehydrocholesterol reductase): Smith-Lemli-Opitz syndrome (ORPHA:818, frequent)
- DPYSL5 (dihydropyrimidinase like 5): 3C syndrome (ORPHA:7, frequent)
- ERCC1 (ERCC excision repair 1, endonuclease non-catalytic subunit): COFS syndrome (ORPHA:1466, very frequent)
- ERCC2 (ERCC excision repair 2, TFIIH core complex helicase subunit): COFS syndrome (ORPHA:1466, very frequent)
- ERCC5 (ERCC excision repair 5, endonuclease): COFS syndrome (ORPHA:1466, very frequent)
- ERCC6 (ERCC excision repair 6, chromatin remodeling factor): COFS syndrome (ORPHA:1466, very frequent)
- EXOSC3 (exosome component 3): Pontocerebellar hypoplasia type 1 (ORPHA:2254, very frequent)
- EXOSC8 (exosome component 8): Pontocerebellar hypoplasia type 1 (ORPHA:2254, very frequent)
- EXOSC9 (exosome component 9): Pontocerebellar hypoplasia type 1 (ORPHA:2254, very frequent)
- FGFR1 (fibroblast growth factor receptor 1): Septo-optic dysplasia spectrum (ORPHA:3157, occasional)
- FGFR3 (fibroblast growth factor receptor 3): Crouzon syndrome-acanthosis nigricans syndrome (ORPHA:93262, frequent)
- FKRP (fukutin related protein): Muscle-eye-brain disease (ORPHA:588, occasional)
- FKTN (fukutin): Muscle-eye-brain disease (ORPHA:588, occasional)
- GJA1 (gap junction protein alpha 1): Oculodentodigital dysplasia (ORPHA:2710, frequent)
- GLI3 (GLI family zinc finger 3): Acrocallosal syndrome (ORPHA:36, occasional)
- GMPPB (GDP-mannose pyrophosphorylase B): Muscle-eye-brain disease (ORPHA:588, occasional)
- GPKOW (G-patch domain and KOW motifs): Lethal intrauterine growth restriction-cortical malformation-congenital contractures syndrome (ORPHA:2570, occasional)
- HDAC8 (histone deacetylase 8): Cornelia de Lange syndrome (ORPHA:199, occasional)
- HESX1 (HESX homeobox 1): Septo-optic dysplasia spectrum (ORPHA:3157, occasional)
- HRAS (HRas proto-oncogene, GTPase): Linear nevus sebaceus syndrome (ORPHA:2612, very frequent)
- INPP5E (inositol polyphosphate-5-phosphatase E): Joubert syndrome with hepatic defect (ORPHA:1454, very frequent)
- KIF7 (kinesin family member 7): Acrocallosal syndrome (ORPHA:36, occasional)
- KRAS (KRas proto-oncogene, GTPase): Linear nevus sebaceus syndrome (ORPHA:2612, very frequent)
- L2HGDH (L-2-hydroxyglutarate dehydrogenase): L-2-hydroxyglutaric aciduria (ORPHA:79314, frequent)
- LARGE1 (LARGE xylosyl- and glucuronyltransferase 1): Muscle-eye-brain disease (ORPHA:588, occasional)
- LETM1 (leucine zipper and EF-hand containing transmembrane protein 1): Wolf-Hirschhorn syndrome (ORPHA:280, occasional)
- LMNB1 (lamin B1): Adult-onset autosomal dominant leukodystrophy (ORPHA:99027, occasional)
- MACF1 (microtubule actin crosslinking factor 1): Posterior-predominant lissencephaly-broad flat pons and medulla-midline crossing defects syndrome (ORPHA:572013, very frequent)
- MAU2 (MAU2 sister chromatid cohesion factor): Cornelia de Lange syndrome (ORPHA:199, occasional)
- MTHFR (methylenetetrahydrofolate reductase): Isolated exencephaly (ORPHA:563612, frequent)
- MYMK (myomaker, myoblast fusion factor): Carey-Fineman-Ziter syndrome (ORPHA:1358, occasional)
- MYMX (myomixer, myoblast fusion factor): Carey-Fineman-Ziter syndrome (ORPHA:1358, occasional)
- NAGA (alpha-N-acetylgalactosaminidase): Alpha-N-acetylgalactosaminidase deficiency type 1 (ORPHA:79279, occasional)
- NDP (norrin cystine knot growth factor NDP): Norrie disease (ORPHA:649, occasional)
- NELFA (negative elongation factor complex member A): Wolf-Hirschhorn syndrome (ORPHA:280, occasional)
- NIPBL (NIPBL cohesin loading factor): Cornelia de Lange syndrome (ORPHA:199, occasional)
- NRAS (NRAS proto-oncogene, GTPase): Linear nevus sebaceus syndrome (ORPHA:2612, very frequent)
- NSD2 (nuclear receptor binding SET domain protein 2): Wolf-Hirschhorn syndrome (ORPHA:280, occasional)
- OTX2 (orthodenticle homeobox 2): Agnathia-holoprosencephaly-situs inversus syndrome (ORPHA:990, very frequent); Septo-optic dysplasia spectrum (ORPHA:3157, occasional)
- PIGG (phosphatidylinositol glycan anchor biosynthesis class G (EMM blood group)): Wolf-Hirschhorn syndrome (ORPHA:280, occasional)
- PIK3CA (phosphatidylinositol-4,5-bisphosphate 3-kinase catalytic subunit alpha): Megalencephaly-capillary malformation-polymicrogyria syndrome (ORPHA:60040, frequent)
- PLK4 (polo like kinase 4): Autosomal recessive chorioretinopathy-microcephaly syndrome (ORPHA:2518, frequent)
- POMGNT1 (protein O-linked mannose N-acetylglucosaminyltransferase 1 (beta 1,2-)): Muscle-eye-brain disease (ORPHA:588, occasional)
- POMT1 (protein O-mannosyltransferase 1): Muscle-eye-brain disease (ORPHA:588, occasional)
- POMT2 (protein O-mannosyltransferase 2): Muscle-eye-brain disease (ORPHA:588, occasional)
- PROKR2 (prokineticin receptor 2): Septo-optic dysplasia spectrum (ORPHA:3157, occasional)
- PRRX1 (paired related homeobox 1): Agnathia-holoprosencephaly-situs inversus syndrome (ORPHA:990, very frequent)
- RAD21 (RAD21 cohesin complex component): Cornelia de Lange syndrome (ORPHA:199, occasional)
- RPGRIP1L (RPGRIP1 like): Joubert syndrome with hepatic defect (ORPHA:1454, very frequent)
- RPS6KA3 (ribosomal protein S6 kinase A3): Coffin-Lowry syndrome (ORPHA:192, occasional)
- SAMD9L (sterile alpha motif domain containing 9 like): Ataxia-pancytopenia syndrome (ORPHA:2585, very frequent)
- SEMA3E (semaphorin 3E): CHARGE syndrome (ORPHA:138, occasional)
- SLC25A46 (solute carrier family 25 member 46): Pontocerebellar hypoplasia type 1 (ORPHA:2254, very frequent)
- SMC1A (structural maintenance of chromosomes 1A): Cornelia de Lange syndrome (ORPHA:199, occasional)
- SMC3 (structural maintenance of chromosomes 3): Cornelia de Lange syndrome (ORPHA:199, occasional)
- SNX14 (sorting nexin 14): Intellectual disability-coarse face-macrocephaly-cerebellar hypotrophy syndrome (ORPHA:397709, very frequent)
- SOX2 (SRY-box transcription factor 2): Septo-optic dysplasia spectrum (ORPHA:3157, occasional)
- SOX3 (SRY-box transcription factor 3): Septo-optic dysplasia spectrum (ORPHA:3157, occasional)
- TMEM67 (transmembrane protein 67): Joubert syndrome with hepatic defect (ORPHA:1454, very frequent)
- TRIP13 (thyroid hormone receptor interactor 13): Mosaic variegated aneuploidy syndrome (ORPHA:1052, occasional)
- TUBGCP4 (tubulin gamma complex component 4): Autosomal recessive chorioretinopathy-microcephaly syndrome (ORPHA:2518, frequent)
- TUBGCP6 (tubulin gamma complex component 6): Autosomal recessive chorioretinopathy-microcephaly syndrome (ORPHA:2518, frequent)
- USP9X (ubiquitin specific peptidase 9 X-linked): X-linked female restricted facial dysmorphism-short stature-choanal atresia-intellectual disability (ORPHA:480880, occasional)
- VANGL2 (VANGL planar cell polarity protein 2): Isolated exencephaly (ORPHA:563612, frequent)
- VPS35L (VPS35 endosomal protein sorting factor like): 3C syndrome (ORPHA:7, frequent)
- VRK1 (VRK serine/threonine kinase 1): Pontocerebellar hypoplasia type 1 (ORPHA:2254, very frequent)
- WASHC5 (WASH complex subunit 5): 3C syndrome (ORPHA:7, frequent)
- WDR73 (WD repeat domain 73): CAMOS syndrome (ORPHA:83472, very frequent)
- ZNF592 (zinc finger protein 592): CAMOS syndrome (ORPHA:83472, very frequent)
